Organism: Homo sapiens
Source: ChIP-Atlas target genes
Method: ChIP-seq peaks within 5 kb of the transcription start site, averaged over public experiments; at most 1,000 genes are listed

Genes ranked by mean peak score (1000):
MTRNR2L1, KRTAP5-8, KRTAP5-3, LCK, FAM167B, UPF3A, PFKFB4, MTRNR2L8, TMEM120A, ERVMER34-1, TMEM80, DEAF1, C1QTNF6, KRTAP9-7, KRTAP4-3, SLCO1B3, EBI3, CREG1, TNNI2, SYT8, ANPEP, MYL5, ATP5ME, ENTPD8, GADD45G,
SVOPL, FANCA, ELMO3, SLC3A2, SLC20A2, PRKCZ, TPCN2, TECPR1, ANXA6, ZMIZ2, CEP170B, MTRNR2L2, MSH3, DHFR, ZBTB42, AKT1, MACC1, LYN, MED15, SMIM13, CLK3, RHBDD2, SKP2, LMBRD2, TACR3,
TCIRG1, IL23R, AIF1L, TRIM45, MICB, MACROD1, ID1, IL17C, IL1R1, SLC12A3, PITPNM2, FRG2C, SLC29A1, ADGRF3, SH2D3A, SLC43A2, KRTAP5-10, TSPAN14, IQSEC1, FRG2, MET, FZR1, SAMD7, ISG20, RNF186,
NBPF1, PTGES, SEMA6A, EPHB3, KYAT1, HINT3, CLDN14, HECTD1, LY6E, IGLL1, TTC7A, MCFD2, CUL7, ANXA3, TRIL, RCCD1, SLC41A3, CORO1B, SH3D19, C18orf21, SHISA5, TM7SF3, CDKN1C, TMBIM1, TPM1,
SOD2, PLEC, SSX2IP, INTS1, SLC7A1, RASGEF1C, SORBS3, TRIM65, GSTA4, CHRM1, C1orf105, MICALL2, SLC44A2, PTPRF, KIF3A, ISM2, TMEM185B, DNMT3A, CRPPA, NTRK1, CD2AP, CCDC88A, NNMT, EFNA1, SASH1,
MRPS35, PRMT2IP, SERTAD2, TPGS1, SACK1A, CAV1, ODC1, RASA2, AGL, CSNK1G2, AARS2, PPFIBP2, PABIR1, TRPC4AP, EVA1B, MTUS1, ANKRD1, NFKBIA, SNX17, MDM2, EIF2B4, LATS2, TBC1D13, ELANE, UBE2F,
BLOC1S5, MGAT5B, FAM174C, PAK6, SLC25A15, CCN2, SEPTIN9, MGST3, EHBP1, ZBED8, CDH1, WDR24, AMOTL2, REM2, LIMS2, GPR17, FADS2, LIPK, MYEOV, MATCAP1, SMG6, POFUT4, FES, ORAI3, SERPINB1,
FSCN2, DDX1, TJP1, KANSL3, FER1L5, EVPL, PKP4, CCDC148, SYNRG, PCNA, ITSN2, CDS2, CCDC78, ANTKMT, PLAU, SIT1, TMSB10, FDX1, GPATCH1, PLEKHA8, ARHGAP45, MOB1A, APOB, SYBU, WWC2,
SH3GLB2, RXRA, LRRC37A3, PTPRCAP, TMCC1, LOXL1, OGDH, TTLL10, TMEM117, TFAP2E, LPIN1, CDIPT, CAP1, KANSL1L, NR2E3, UBE2H, DTWD2, POFUT1, PLAGL2, TEAD1, RTN4, NDUFAF3, GNPDA1, DALRD3, ARMH3,
RABGGTA, SRXN1, TRAF2, IER3, ID2, FLOT1, RAB11FIP4, BRF1, TNFAIP3, CEP295NL, SRF, TGM2, LRP2BP, CD274, KRT33B, GMFB, ZNF853, LETM1, ITPRID2, CUEDC1, UPK1A, CEBPA, RAPGEF1, MYO18A, ATF3,
ITGA6, CDKL1, LMO7, QPCT, PXN, MYCL, FANCE, COA8, BAG5, HNRNPA3, GNAL, KIF3C, TOR1B, ZNF337, PTBP1, MARCHF7, FLOT2, ERGIC1, SMAD4, SLC7A9, ITGAV, VLDLR, VGLL4, PCIF1, DSP,
MOB4, SMAD3, RND2, FRY, SLC40A1, DUX4, ZNF341, TBC1D10A, C1QTNF7, AJUBA, VAMP5, SCN9A, CFLAR, OR8S1, DPY19L4, B4GALT1, RIF1, PRRC2A, AIF1, VMAC, SNX20, NDUFA11, FEZ2, SEH1L, ZBTB7B,
STX7, SERTAD1, ITIH3, UBE2L3, P2RX6, INSRR, FBXO22, TIGD1, EIF4E2, PRKRA, PJVK, GSN, ING5, AP5S1, TACC2, LOC102723996, ICOSLG, DTD1, MGAT1, TRAPPC14, LRRC61, ACTR3C, MCUR1, XTBD1, PEX5,
NSFL1C, PLD1, FBXO30, PNKD, ACTB, EXOC3L1, TOB1, ROCK2, GSDME, TPM4, TMEM44, SLC4A11, AHCY, ZNF76, TBC1D14, STRN, KRT8, SREBF2, PCK2, NRL, CCDC138, SQSTM1, SEC23A, RIMBP3, FAM168B,
CD276, MARVELD1, ZBTB7A, GCK, CMPK2, ERBB2, ALDH5A1, TIAM2, GNG10, MIA2, ACYP2, DYNLT2, STAU1, ERMARD, CCDC24, DTNBP1, GTF2IRD2B, TEX2, SLCO4A1, PDE6D, DNAJB2, COPS7B, RDH14, EPB41L5, DPP8,
MMP14, GPANK1, CSNK2B, C6orf47, APOM, TXNDC12, PLLP, BTF3L4, SLC25A13, NPIPB6, ZNF439, GORASP2, CHGB, ATP2B1, ASPH, ZNF48, NEK7, HAGHL, SMYD5, PET117, KAT14, AP5B1, TAF1B, SNX13, PIP5K1B,
INAVA, HLCS, RMND5B, GRAMD1C, FOXN2, FKBP1A, E2F6, CYFIP1, CD55, ASPSCR1, SKIL, SCAPER, PXT1, KCTD20, CEP72, CCNJ, SREBF1, SNAI1, IGSF11, ELAC1, DNAJC10, IL10RB, OST4, SMPDL3A, RNF114,
UBALD2, ANKRD36, SLAIN2, PLCB1, JAK1, CLK1, ELMO2, CYFIP2, CFL2, CDC14B, AFAP1L1, PON2, DPP4, WTAP, NCKAP1, FHL2, ANXA4, MAPK9, DCXR, MAPK3, ITGB1BP1, GLRX5, DHRS4L2, CPSF3, B4GALT3,
SPPL2A, BCL9L, ATRN, KPNA4, PLAAT3, UTP4, TP53I3, DERPC, CST3, CHTF8, ICMT, CFAP418, TMEM68, TGS1, PHACTR2, TRIM17, PCBD2, TET3, SLC35H1, INPP5B, BRMS1L, YEATS2, SSB, SPATA6L, PLPP6,
CDC34, HPCAL1, DIS3L2, SPRR2F, POLR3B, NCOA5, ID3, COCH, BCAP29, SLC7A7, PAPOLA, KCTD18, CRBN, SERPINB7, C2orf69, ZP3, BZW1, ATIC, UBXN2A, SPATC1L, NCAPH, FN1, SYNJ2, SOCS5, SLC22A23,
NINL, TMEM214, SFXN4, COMMD7, PPT1, NFAT5, DEK, VARS2, PCTP, RUSF1, PRRT1B, ARHGEF16, LDB3, SDHAF1, SAP25, LNPK, RPL6, PTPN11, MICA, TLCD5, XBP1, SGK3, KRTAP2-2, HS1BP3, ARL5A,
PRKD3, KRTAP5-11, ATXN7, VRK2, TMX4, SLC35F5, KDF1, TUBB, MDC1, KLHL30, DNAJC25-GNG10, DNAJC25, CYRIB, ARIH2, ADGRG6, ANXA5, UNK, RAD52, NRARP, MTMR3, ZCCHC3, STAT1, RIPK1, NT5DC1, GCFC2,
CTNNAL1, TMEM95, PMS1, ORMDL1, MRPL38, MAP4K3, KCTD11, GFPT1, DUSP14, GYG1, HSD17B1, ADI1, RDX, MARK4, MARCHF8, GOLGA3, UBE2V1, TLK1, RBBP6, PSMF1, SANBR, KAT6A, DOP1B, AKNA, TSPAN10,
SH3BP4, OBSL1, NPLOC4, NIP7, NDUFAF6, INHA, COG8, AFF4, RHOBTB2, PDCD2, AKAP19, TPCN1, TMEM70, TEAD3, STAM2, PUM2, ELOC, ACSL3, TSEN15, TMEM14B, RGPD2, RGPD1, LRP6, AQP11, ANKRD36C,
POLR3E, BAG2, ZFAND5, POLR2D, PABPN1, B4GALT5, ACADS, TTC21B, SFT2D3, SCAP, MGAT3, AAK1, TCEA2, PGPEP1, NFE2L2, CIRBP, FAABTP, RAB22A, NBEAL1, MAN2C1, KDM3B, CCDC117, ANKRD40CL, AGPS, ROMO1,
PRR5, NFS1, ANTXR2, TMEM37, SLC35B2, RAPH1, KEAP1, GALNT11, FRMPD1, DSTYK, ARID5B, ABI2, ZFAND2B, SLC25A28, COX20, C3orf52, ANKRD36B, RYBP, PATL2, MAP3K20, FAM177A1, DUSP3, CFAP97D1, COMMD10, RPS18,
RBM12, KIF21A, CPNE1, CLIC4, B3GALT4, YARS2, PPM1H, HMCES, DNAJB12, CNOT6, C10orf95, ARFGEF2, REPIN1, PNPLA2, PHAX, NDUFS6, MRPL36, MRPL2, KLC4, HMOX1, ZNF451, TEX261, SLC5A6, RIPK4, DHRS11,
CAD, ATRAID, ZNF219, WTIP, WDFY1, TMEM253, TMEM222, SLC35A4, LLGL2, ARFGAP2, APBB3, PARD6B, NSD3, NF2, MYO1B, MGAT4A, IRF2BPL, ZNF84, COPS8, WDR43, STON1-GTF2A1L, PTPRK, MKRN2OS, MKRN2, MIPOL1,
ENPP1, COQ9, CIAPIN1, CAPRIN2, TTC39C, SECISBP2, SDHAF2, KMT2A, CPSF7, BCAR3, AUH, MYL11, CDKN2AIP, TGFA, KRT18, SMIM14, RAB5IF, PPP1R18, PLEKHM3, NRM, HM13, EFR3B, ANKRD39, ABHD12, OTOS,
DOCK5, COPS9, CNNM3, ACVR1C, TMEM259, TDRD7, IDNK, GGT7, ACSS2, KRIT1, GRHL3, ARHGEF3, ANKIB1, NDUFV2, GSTO1, DHX9, BIRC2, ABCC6, TNIP1, SPTBN1, PELI1, FUCA2, DMXL1, C1QBP, BACH1,
ARL2BP, ZNFX1, RSAD1, MAPKAP1, CHMP4B, BFSP1, ADAM17, UBL4B, TEKT2, SIRT1, RPAP3, RNF10, DTNB, CKAP5, BRI3, ADPRS, SRRD, PHF10, OR6B2, NDUFA10, MAT2A, HPS4, GPCPD1, CTNNB1, UNC119,
PKIG, LEPROT, LEPR, FBXO31, DTD2, BUD13, ACTN4, SPIN1, PIK3R1, LRBA, HAAO, ZC3H6, PYGO2, PDS5B, LYPD5, LOC101928120, EPM2A, EDC4, DCBLD1, SAC3D1, MLLT10, LSM6, PPM1G, PHF11, MOGS,
GSDMD, EPC2, DHRS13, CSRNP1, CLYBL, CHD1L, CCND1, ATL2, TRIP10, TADA1, STC2, HEBP2, FBXO7, ELL2, CSTB, UHRF2, PIP4K2B, MOGAT1, FBXO48, DNAJC9, APLF, USP30, TNKS2, TARS3, MARVELD2,
FGFR4, MAN1A2, JAM3, HAUS4, FTH1, DYM, DLG1, VWC2, TOP1, SULT6B1, RBP4, NANS, FBXO32, CEBPZOS, TMEM9B, TMEM230, TERF2, TAF15, SELENOI, PRR30, PREB, PDCD4, MT2A, LATS1, TMEM169,
SMAD5, RIMBP3C, RIMBP3B, PECR, NAE1, C20orf144, ATXN7L2, ACTL10, ZNF821, SUV39H2, SLC35A1, RPP40, PRDM11, GBE1, FBXW8, EXT1, ZNF517, LYRM9, LTBR, GDI2, DMTF1, BAZ1B, SPMIP1, SRSF6, SERPINE1,
PDK1, LZTR1, HNRNPR, ALAS1, VSIG10, STRIP2, PAQR8, LOC100287896, LIPT2, LHFPL6, CREG2, RFK, PWWP2A, PLBD2, NDUFS7, FNIP1, SRGAP1, SNAP29, SERTAD3, PI4KA, MIF, MATCAP2, CAAP1, ZFYVE16, VDAC2,
TPST2, SNX21, PTPRE, PRKAG2, NTAN1, MAPRE1, INTS8, GMDS, ENKUR, CZIB, STRN3, SEMA4B, RFESD, RABL2A, OSER1, BLTP1, GXYLT1, GPSM3, FBXL17, BOLA3, AP4S1, ACTR3, SUB1, RAD54L2, PFN4,
FOXRED2, FAM228B, VPS4A, TCAIM, SKIDA1, NAGPA, MRPS5, MIOS, MAFG, LUC7L3, INF2, H3-4, H3-3B, EZH1, BTBD6, ACACA, UBIAD1, TMEM79, TMEM150A, TAF5, SMG5, MSH2, FRMD3, FILIP1L, CSNK1D,
ZNF609, PIK3CB, NFU1, ETNK1, C5orf24, PHAF1, ANO10, ABHD5, SPOPL, SPECC1L, RPS19, R3HDM2, PUS7, PAK2, NDST2, ILKAP, ERMP1, ANLN, WDCP, RTKN2, PRPF40A, NIPAL2, NCOA3, ARL6IP6, ACTR1B,
XPC, SESN2, PTCD1, NEDD1, LSM3, HPS3, CPSF4, BIRC6, TSN, RPN2, MROH8, MAP1LC3B, FAM171B, EIF2AK2, DRAM1, DNMT3B, DENND6A, CNBP, ARGLU1, TRAK2, TGFBR3, STRADB, SLC39A13, NAPEPLD, DNPH1

Factor: ASCL2 (achaete-scute family bHLH transcription factor 2)
